Compounds and their targets, Probes & Drugs
Organism: Homo sapiens
Each line gives the genes, then the name.

TRIREDRAFT_53220 (cellular pActivity 9.15) -> PD215907
TRIREDRAFT_53220 (cellular pActivity 9.3) -> PD215898
TRIREDRAFT_53220 (cellular pActivity 9.3) -> PD215908
TRIREDRAFT_53220 (cellular pActivity 9.4) -> PD215894
TRIREDRAFT_53220 (cellular pActivity 9.4) -> PD215896
TRMD (biochemical pActivity 5.24); NNMT (biochemical pActivity 5.44) -> PD000946
TRPA (biochemical pActivity 4.82); TRPB (biochemical pActivity 4.82) -> Indole-3-Propanol Phosphate
TRPA1 (activator) -> MTSEA
TRPA1 (activator); HXLR (cross-linking agent; covalent); FRMR (cross-linking agent; covalent) -> FORMALDEHYDE
TRPA1 (activator, inhibitor; covalent; biochemical pActivity 9.19; cellular pActivity 8.69) -> JT010
TRPA1 (activator; biochemical pActivity 4.9); TSHR (biochemical pActivity 8.0); ALDH1A1 (biochemical pActivity 4.4) -> BENZYL BROMIDE
TRPA1 (activator; biochemical pActivity 5.6) -> PD051392
TRPA1 (activator; biochemical pActivity 5.72) -> PD021397
TRPA1 (activator; biochemical pActivity 5.7; cellular pActivity 6.0); FBP1 (covalent; biochemical pActivity 4.24); PPARG (biochemical pActivity 6.01) -> NITROLEIC ACID
TRPA1 (activator; biochemical pActivity 6.0) -> bromoacetone
TRPA1 (activator; biochemical pActivity 6.0); PLA2G1B (inhibitor) -> Pyruvaldehyde
TRPA1 (activator; biochemical pActivity 6.1; cellular pActivity 6.1) -> super cinnamaldehyde
TRPA1 (activator; biochemical pActivity 6.29; cellular pActivity 6.08) -> ASP7663
TRPA1 (activator; biochemical pActivity 6.7; cellular pActivity 9.05) -> chlorobenzylidene malononitrile
TRPA1 (activator; biochemical pActivity 6.8) -> PD046214
TRPA1 (activator; biochemical pActivity 7.1; cellular pActivity 8.52) -> MORPHANTHRIDINE
TRPA1 (activator; biochemical pActivity 7.2; cellular pActivity 9.52) -> dibenzoxazepine
TRPA1 (activator; covalent) -> PD193994
TRPA1 (agonist; biochemical pActivity 4.92; cellular pActivity 4.92); NAAA (cellular pActivity 4.64); DAGLA (cellular pActivity 4.71) -> cannabidiolic acid
TRPA1 (agonist; biochemical pActivity 5.11; cellular pActivity 5.1); TRPM8 (antagonist; biochemical pActivity 5.52; cellular pActivity 5.52); PPARG (cellular pActivity 5.31) -> CBGQ
TRPA1 (agonist; biochemical pActivity 6.0; cellular pActivity 5.55); TRPM8 (antagonist; biochemical pActivity 6.1; cellular pActivity 6.1) -> phytocannabinoid 6 [PMID: 38408345]
TRPA1 (antagonist; biochemical pActivity 5.2); TRPV5 (inhibitor; biochemical pActivity 6.0) -> gentamicin
TRPA1 (antagonist; biochemical pActivity 7.7; cellular pActivity 7.29) -> AM-0902
TRPA1 (biochemical pActivity 4.08) -> PD006849
TRPA1 (biochemical pActivity 4.36; cellular pActivity 4.36) -> (Z)-Ligustilide
TRPA1 (biochemical pActivity 4.39; cellular pActivity 4.55) -> PERILLALDEHYDE
TRPA1 (biochemical pActivity 4.48) -> BETA-EUDESMOL
TRPA1 (biochemical pActivity 4.55; cellular pActivity 4.51); TRPM8 (opener; cellular pActivity 4.47; drug target) -> MENTHOL
TRPA1 (biochemical pActivity 4.64; cellular pActivity 4.35) -> n-Butylidenephthalide
TRPA1 (biochemical pActivity 4.65) -> PD021389
TRPA1 (biochemical pActivity 4.71; cellular pActivity 4.55) -> PERILLAKETONE
TRPA1 (biochemical pActivity 4.93) -> Homocatechol
TRPA1 (biochemical pActivity 5.06); UREA (biochemical pActivity 5.04); UREB (biochemical pActivity 5.04) -> PD210595
TRPA1 (biochemical pActivity 5.3) -> PENTENAL
TRPA1 (biochemical pActivity 5.51; cellular pActivity 5.16) -> AP-18
